# Thymus-mature Nk T Cell

Organism: Homo sapiens
Source: Enrichr library Tabula Sapiens
Set type: marker genes of a cell type
Resource: https://tabula-sapiens-portal.ds.czbiohub.org/

Genes (100):
- B2M (beta-2-microglobulin)
- BTG1 (BTG anti-proliferation factor 1)
- CALM1 (calmodulin 1)
- CCL5 (C-C motif chemokine ligand 5)
- CXCR4 (C-X-C motif chemokine receptor 4)
- DDX5 (DEAD-box helicase 5)
- EEF1A1 (eukaryotic translation elongation factor 1 alpha 1)
- EIF1 (eukaryotic translation initiation factor 1)
- FAU (FAU ubiquitin like and ribosomal protein S30 fusion)
- GNLY (granulysin)
- GZMA (granzyme A)
- H3-3B (H3.3 histone B)
- HLA-A (major histocompatibility complex, class I, A)
- HLA-B (major histocompatibility complex, class I, B)
- HLA-C (major histocompatibility complex, class I, C)
- HLA-E (major histocompatibility complex, class I, E)
- IL32 (interleukin 32)
- IL7R (interleukin 7 receptor)
- KLF2 (KLF transcription factor 2)
- KLRD1 (killer cell lectin like receptor D1)
- MT-ATP6 (mitochondrially encoded ATP synthase 6)
- MT-CO1 (mitochondrially encoded cytochrome c oxidase I)
- MT-CO2 (mitochondrially encoded cytochrome c oxidase II)
- MT-CO3 (mitochondrially encoded cytochrome c oxidase III)
- MT-CYB (mitochondrially encoded cytochrome b)
- MT-ND1 (mitochondrially encoded NADH dehydrogenase 1)
- MT-ND2 (mitochondrially encoded NADH dehydrogenase 2)
- MT-ND3 (mitochondrially encoded NADH dehydrogenase 3)
- MT-ND4 (mitochondrially encoded NADH dehydrogenase 4)
- MT-ND5 (mitochondrially encoded NADH dehydrogenase 5)
- MYL12A (myosin light chain 12A)
- NACA (nascent polypeptide associated complex subunit alpha)
- PTMA (prothymosin alpha)
- PTPRC (protein tyrosine phosphatase receptor type C)
- RPL11 (ribosomal protein L11)
- RPL12 (ribosomal protein L12)
- RPL13A (ribosomal protein L13a)
- RPL14 (ribosomal protein L14)
- RPL15 (ribosomal protein L15)
- RPL18 (ribosomal protein L18)
- RPL18A (ribosomal protein L18a)
- RPL19 (ribosomal protein L19)
- RPL21 (ribosomal protein L21)
- RPL23A (ribosomal protein L23a)
- RPL26 (ribosomal protein L26)
- RPL27A (ribosomal protein L27a)
- RPL28 (ribosomal protein L28)
- RPL29 (ribosomal protein L29)
- RPL3 (ribosomal protein L3)
- RPL30 (ribosomal protein L30)
- RPL32 (ribosomal protein L32)
- RPL34 (ribosomal protein L34)
- RPL35 (ribosomal protein L35)
- RPL35A (ribosomal protein L35a)
- RPL36 (ribosomal protein L36)
- RPL37 (ribosomal protein L37)
- RPL37A (ribosomal protein L37a)
- RPL38 (ribosomal protein L38)
- RPL39 (ribosomal protein L39)
- RPL41 (ribosomal protein L41)
- RPL5 (ribosomal protein L5)
- RPL6 (ribosomal protein L6)
- RPL7A (ribosomal protein L7a)
- RPL8 (ribosomal protein L8)
- RPL9 (ribosomal protein L9)
- RPLP1 (ribosomal protein lateral stalk subunit P1)
- RPLP2 (ribosomal protein lateral stalk subunit P2)
- RPS13 (ribosomal protein S13)
- RPS14 (ribosomal protein S14)
- RPS15 (ribosomal protein S15)
- RPS15A (ribosomal protein S15a)
- RPS16 (ribosomal protein S16)
- RPS18 (ribosomal protein S18)
- RPS19 (ribosomal protein S19)
- RPS2 (ribosomal protein S2)
- RPS20 (ribosomal protein S20)
- RPS21 (ribosomal protein S21)
- RPS23 (ribosomal protein S23)
- RPS24 (ribosomal protein S24)
- RPS25 (ribosomal protein S25)
- RPS26 (ribosomal protein S26)
- RPS27 (ribosomal protein S27)
- RPS27A (ribosomal protein S27a)
- RPS28 (ribosomal protein S28)
- RPS29 (ribosomal protein S29)
- RPS3 (ribosomal protein S3)
- RPS3A (ribosomal protein S3A)
- RPS4X (ribosomal protein S4 X-linked)
- RPS6 (ribosomal protein S6)
- RPS7 (ribosomal protein S7)
- RPS8 (ribosomal protein S8)
- RPS9 (ribosomal protein S9)
- RPSA (ribosomal protein SA)
- TMSB10 (thymosin beta 10)
- TMSB4X (thymosin beta 4 X-linked)
- TPT1 (tumor protein, translationally-controlled 1)
- TSC22D3 (TSC22 domain family member 3)
- TXNIP (thioredoxin interacting protein)
- UBA52 (ubiquitin A-52 residue ribosomal protein fusion product 1)
- ZFP36L2 (ZFP36 like 2 zinc finger CCCH-type)
